Term: GM2 gangliosidosis
Species: Homo sapiens
Database: DISEASES (Jensen lab), knowledge channel; confidence from 1 to 5
Description: A gangliosidosis that is characterized by excessive accumulation of ganglioside GM2 and related glycolipids in the lysosomes.
Identifier: DOID:3321
Synonyms: G(M2) Gangliosidoses; GM2 gangliosidose; GM2 gangliosidoses; GM>2< gangliosidosis
Parent terms: is a gangliosidosis
Child terms with annotated genes: Tay-Sachs disease (2); Sandhoff disease (1)

Genes annotated directly (3):
- HEXA (hexosaminidase subunit alpha): confidence 5, MedlinePlus
- HEXB (hexosaminidase subunit beta): confidence 5, MedlinePlus
- GM2A (ganglioside GM2 activator): confidence 5, MedlinePlus
